Organism: Homo sapiens
Source: ChEA3 tissue library, heart
Content: genes co-expressed with the factor in samples of this tissue

Co-expressed genes (300):
PHC1, SYN3, DNMT3B, PIM2, VASH2, GLDC, HES3, USP44, CLN8, CRIPTO, CAMKV, PCSK9, ECEL1P1, SOX2, ZDHHC22, KIF5A, MAD2L2, FRAT2, MAGEA4, CALB1, AC016577.1, DPPA2, ALPG, RP11-214N15.5, C13orf42,
PMAIP1, FA2H, LHFPL4, RP3-406A7.1, SYT6, HHLA1, EEF1A1P27, GABRQ, RP11-640N20.6, FAM120A2P, CRIPTO3, SIRT1, TERF1, NANOGP8, RPL4P3, CARMIL3, MEF2B, POTEKP, SCGB3A2, RP11-759L5.2, RPSAP28, RP11-388B24.4, DAZL, HTR1D, PDZD4,
CTD-2061E19.1, NMU, RPS15AP25, CNMD, CYP2S1, SEPHS1, HRH3, ZNF589, PNPLA5, MEIOB, CHEK2, SLC7A3, UTF1, LARGE2, GUCA1A, RP11-240B13.2, TMEM125, RP11-109P14.8, DRAXIN, SALL2, AC006445.6, KRT8P5, POU5F1, ECEL1, EGR4,
CTB-85P21.1, SCNN1G, DPPA5, AC104076.2, LEFTY1, RP11-204K16.1, RP11-305L7.5, CARMIL2, L1TD1, PIPOX, CBLC, RP11-347C18.1, RP11-307I14.2, AC114755.4, RBFOX3, CRYGEP, ZSCAN10, SEMA6A, GDPD2, RP11-389O22.4, FGF19, FOXH1, CTC-398G3.2, RP11-543E8.2, EEF1A1P17,
KRTCAP3, NANOGP2, TERT, RP11-229A12.2, AC108039.1, EEF1A1P15, RP11-481K9.4, RP11-343B5.1, KCNG3, NLRP12, FAM220CP, HSP90AB1, CEBPZ, PAK1, RPS23P7, ZFP42, MT1G, NKX1-2, RP11-804H8.5, RP5-837J1.1, RP11-538P18.1, TRIM14, EPHX3, PRKCG, AF131215.1,
HMGA1P6, RP11-92C4.4, FCHO1, EPHA1, TMEM64, CPNE9, RPL10P1, MED14, NLRP7, PLP1, RP11-277E18.2, AP1M2, RP4-803A2.1, CTD-2537I9.19, RP3-486I3.4, NLRP2, PHLPP1, ALDOAP2, RPL29P24, RP11-369G6.2, RP11-166J22.1, RPL10L, UBBP1, RPSAP11, ZNF296,
ZNF649, RPL18P13, MFSD6L, RP11-490K7.1, RPSAP25, RP11-249C24.12, RCC2, AC104131.1, ATXN7L1, USP9X, CILP2, FTH1P5, UCMA, ACTL6B, CKMT1A, KDM2B, CFAP95, CD24, C2CD4C, AC007326.1, RP11-829H16.2, PIF1, UBBP4, TXLNG, RPLP1P11,
ADD2, RP11-28P17.3, RPS8P3, RASAL1, TUBB4A, RP11-296A18.5, ETV4, CRABP1, GLS2, RPS17P2, PABPC1L2B, RP11-104D3.2, MATK, NAT10, FOXB1, LRRK1, NFE2L3, RP4-570O12.2, RPL39L, JPH4, TENT5B, KLK13, RPS4XP21, SALL3, FXYD7,
ABHD12B, TKT, PLAAT5, RP11-313E4.1, FAM131B, GABRA5, PNMA5, SYNGR3, VRTN, AC006539.2, AC068137.13, RP11-429H5.1, TMEM132D, RP11-126D17.1, TTYH1, RP11-440K22.1, RBM46, FGF4, KLHDC7A, HTR3A, BHLHE23, ESRP2, GNG4, PHF21B, SYT3,
ZDHHC19, GAPDHP51, DBNDD1, ANKRD24, AC099535.4, RP11-543B16.2, KDF1, MTA3, RP3-406A7.3, RP1-182O16.1, FOXA3, CCDC172, KLK8, RPS4XP10, CKMT1B, FOXI3, NUTM1, P2RX2, GABRA3, RPL17P51, GRB7, SKA3, TUBB8P7, TAFA5, NANOGP1,
NCAPG2, NKAIN1, HTR2C, GAPDHP65, AC074141.3, KCND1, C19orf84, EEF1A1P38, PDCD2L, PWWP2A, CDCA5, SULT4A1, EEF1A1P7, EEF1B2P2, ACTG1P21, TSGA10IP, COX6B2, RND2, SLC4A11, NPAS1, B3GALT5, PTMA, GPC4, RHOV, ADGRG5,
ACTBP2, SENP2, NR1I2, TTLL12, HMGB3, AEN, SPSB2, NOLC1, RP11-85G20.2, UNG, GPR143, RP11-416L21.2, CAD, NEFH, SNRPA, GALNT3, ORC1, YBX2, PGAM1P2, EXOSC7, RPRM, PFAS, CLIC1P1, NPM1P50, DSCC1

Transcription factor: ZNF398 (zinc finger protein 398)
